# polkadots

Organism: Rattus norvegicus
Source: Gene Ontology annotations
Aspect: cellular component
Evidence codes: IEA electronic annotation; ISO sequence orthology

A punctate, filamentous structure composed of Bcl10 that appears in the cytoplasm of T-cells shortly after T-cell receptor stimulation. Polkadots stands for Punctate Oligomeric Killing and Activating DOmains Transducing Signals.

Genes annotated directly (2):
- Bcl10 (BCL10, immune signaling adaptor): part of, IEA; ISO
- Malt1 (MALT1 paracaspase): part of, IEA; ISO

Identifier: GO:0002096
Parent terms: is a protein-containing complex; part of cytoplasm
